Disease: X-linked lissencephaly 2
Species: Rattus norvegicus
Database: Alliance of Genome Resources disease annotations
Description: A lissencephaly characterized by structural brain anomalies, early-onset intractable seizures, severe psychomotor retardation, and ambiguous genitalia that has material basis in mutation in ARX on chromosome Xp21.3.
Identifier: DOID:0112238
Synonyms: hydranencephaly and abnormal genitalia; hydranencephaly with abnormal genitalia; LISX2; XLAG; XLAG (X-linked lissencephaly with abnormal genitalia) syndrome; X-linked lissencephaly-corpus callosum agenesis-genital anomalies syndrome
Parent terms: is a lissencephaly; is a X-linked monogenic disease; is a Urogenital Abnormalities
Evidence codes: IEA electronic annotation

Associated genes (1):
- Arx (aristaless related homeobox): implicated via orthology, IEA based on ARX (Hsa)
